Set: nuclear-transcribed mRNA catabolic process
Species: Homo sapiens
Database: Harmonizome dataset GO Biological Process Annotations 2023
Description: The chemical reactions and pathways resulting in the breakdown of nuclear-transcribed mRNAs in eukaryotic cells. (Gene Ontology, GO_0000956)
Link: http://amigo.geneontology.org/amigo/term/GO_0000956
Set type: biological process
Association: gene-biological process associations from curated gene annotations
Measurement: association by literature curation

Genes (86):
AGO1, ATM, CNOT1, CNOT10, CNOT11, CNOT12, CNOT2, CNOT3, CNOT4, CNOT6, CNOT6L, CNOT7, CNOT8, CNOT9, CSDE1, CTIF, DCP1A, DCP1B, DCP2, DCPS, DDX5, DHX34, DIS3L2, DXO, EIF3E,
EIF4A3, ERI1, EXOSC10, EXOSC4, EXOSC5, EXOSC6, EXOSC7, EXOSC8, EXOSC9, GSPT1, HBS1L, LSM1, MAGOH, MAGOHB, MRTO4, MTPAP, NBAS, NBDY, NCBP1, NCBP2, NLRP6, PABPN1L, PAN2, PARN, PATL1,
PATL2, PDE12, PELO, PNLDC1, PNRC1, PNRC2, POLR2G, PYM1, RBM8A, RC3H1, RC3H2, RNPS1, SAMD4A, SAMD4B, SMG1, SMG5, SMG6, SMG7, SMG8, SMG9, TENT2, TENT4B, THRAP3, TUT1, TUT4,
TUT7, UPF1, UPF2, UPF3A, UPF3B, XRN1, XRN2, ZC3H12A, ZC3H12D, ZFP36, ZFP36L1
